Organism: Homo sapiens
Source: Harmonizome dataset InterPro Predicted Protein Domain Annotations
Set type: protein domain
Association: protein-protein domain associations by sequence similarity to domain signatures
Measurement: association by computational motif search

Genes (7):
IP6K1, IPMK, IP6K3, IP6K2, ITPKA, ITPKC, ITPKB

Gene list: Inositol polyphosphate kinase
Link: https://www.ebi.ac.uk/interpro/entry/IPR005522
